GO term: epigenetic programming in the zygotic pronuclei
Species: Homo sapiens
Database: Gene Ontology annotations
Description: The global programming of epigenetic modifications in the zygote following fertilization. The paternal genome undergoes active DNA demethylation before the first cell division, while the adjacent maternal genome is protected from this process.
Identifier: GO:0044725
Synonyms: chromatin reprogramming in the zygote
Parent terms: is a epigenetic programming of gene expression
Child terms with annotated genes: epigenetic programing of female pronucleus (2); epigenetic programing of male pronucleus (3)
Aspect: biological process
Evidence codes: IDA direct assay; IEA electronic annotation; ISS sequence or structural similarity

Genes annotated directly (7):
- SUV39H2 (SUV39H2 histone lysine methyltransferase): involved in, IDA PMID:30111536; IEA
- TLE6 (TLE family member 6, subcortical maternal complex member): acts upstream of, ISS
- DCAF13 (DDB1 and CUL4 associated factor 13): involved in, IDA PMID:30111536
- DDB1 (damage specific DNA binding protein 1): involved in, IDA PMID:30111536
- SUV39H1 (SUV39H1 histone lysine methyltransferase): involved in, IDA PMID:30111536; IEA
- METTL23 (methyltransferase 23, arginine): involved in, ISS; IEA
- PADI6 (peptidyl arginine deiminase 6): acts upstream of, ISS

Further genes annotated to more specific terms (4):
TET3, DPPA3, ZNF445, STPG4
